Transcription factor: PRDM2 (PR/SET domain 2)
Species: Homo sapiens
Database: ChEA3 tissue library, liver
Content: genes co-expressed with the factor in samples of this tissue

Co-expressed genes (300):
YLPM1, KAT6B, KAT6A, KMT2A, ARID1B, AKAP13, TAOK1, PEAK1, HNRNPA1P14, KIAA1328, KMT2E, KMT2C, ZNF609, ZNF141, INPP4B, ZNF519, ATXN3, NSD3, SPEN, EPC1, HELB, TULP4, TET2, EP300, USP8,
LATS1, FAM231D, CSPG4P12, CFLAR, SPDYE2, LA16C-431H6.6, RP11-1023L17.1, SHPRH, NIPBL, LRRC37A3, MBD5, ZNF107, GPATCH2L, NLK, SETD2, AGO3, RP11-153M7.3, FAM228B, CCDC30, PDZD2, NUFIP2, ZNF708, ZNF571, RSKR, NOPCHAP1,
SMG1P5, ADAMTSL3, RPAP2, BPTF, PIK3C3, ATXN7, NPAP1, ATP9B, LRRC37B, WTIP, SPDYE3, FRK, MIPOL1, FAM13B, UHRF2P1, FBXL20, ANKRD36, DDX3P1, LRP2BP, USP49, NF1, SRGAP1, TANC2, MED13L, CHD2,
INTU, TMEM182, SPDYE16, TBC1D8B, SSH2, RP5-1063M23.3, MYCBP2, ASTN2, CPLANE1, LRRTM2, ARID2, NUTM2B, KPNA5, BRD10, INO80D, SPATA31G1, ZNF493, RP11-9J18.1, CCDC171, BCLAF3, KANSL1, CFAP92, LINC01347, C1QTNF7, RUNX1,
ESR2, SMAD2, NBPF9, ZNF43, KLF8, RASEF, FAM241A, FOXN3, RP11-274B21.2, OLA1P3, ZNF621, ZNF808, EPB41L4A, MAGI2, SEPHS1P1, NUTM2D, ZNF562, REV3L, SMG1, DDHD1, ANKRD36C, ALDH3B2, ZNF292, LCOR, RP11-124L9.2,
ZNF785, SMARCA2, ANKRD36B, ZFC3H1, NAALADL2, ZNF154, ANKRD44, WDFY3, GABPB1, CDK12, RPS6KA5, LYST, MCM9, DISC1, HMBOX1, HLA-L, RAB11FIP1P1, ZNF506, MLLT10, AAK1, LRCH3, DPRXP4, CREB1, ACOT11, KIF27,
STARD9, MCTP2, RP11-226E21.4, PHF12, PCDHGA5, NBEA, HIVEP2, MACF1, SYNE2, GOLGB1, CYLD, CHST12, ZNF280D, ZNF407, DMTF1, RPL7P52, RP1-283E3.4, LASP1NB, PHC3, DMXL2, ZNF431, RP11-849H4.2, VAV3, MECP2, BCL2,
ZEB2, RAPGEF6, ZNF736, SHC4, ATF7, RP11-184J23.2, CARINH, NCOA3, BLOC1S6, TMEM45A, KMT2D, DOCK8, UNC80, ORC4, BCAS4, RP11-551L14.4, HNRNPA1P68, SLC25A39P1, SLC24A1, HIVEP3, NCOA6, GCC2, OMG, BACH2, AL023806.1,
ZNF445, DTWD1, NKTR, CREBBP, ZNF8, MDM4, SPDYE1, VPS13B, NCBP3, SLC12A6, ZSCAN30, RP11-166B2.1, HIVEP1, AC012513.4, SPECC1L-ADORA2A, ZBTB1, ZNF793, ZNF490, NOTCH2NLA, ZNF766, CTD-2554C21.2, MRTFB, CYB5R4, TAF1, RP11-10O17.1,
ADAM32, APOL4, HLA-DQA1, CAP2P1, STK4, RP11-252A24.2, FGF13, ATF7IP, LRRC37A4P, RP11-345P4.6, ROCK1, CYB5R5, ZNF91, PPFIA1, TIAM2, VPS13C, RP11-274B21.1, ARID1A, ZNF236, CLASP1, C2orf92, TNRC6B, CEP68, DICER1, RP11-437B10.1,
BMP2KL, BRWD1, NIN, CICP27, DNM1P51, ZNF891, CLEC2D, FSIP2, ZNF611, SNX29, SBF2, TTN, ARHGEF38, ATAD5, MGAT4C, RFX7, ZNF525, ZMYM4, VPS53, RP11-254B13.4, JMJD1C, GADL1, SUZ12P1, MARF1, DDX17,
RP11-82O19.2, ZC3H6, ATP8B4, SFT2D2, ZNF829, SCAF11, RP11-271K11.5, PUS7L, BMS1P1, ANKRD18A, ZNF264, ADGRE2, DOCK10, TBC1D32, XKR4, ZNF209P, HDAC9, MEF2C, NIBAN3, CROCCP3, PROCA1, RC3H1, INTS6, ODF2L, GOLGA8R
